Transcription factor: SOX6 (SRY-box transcription factor 6)
Species: Homo sapiens
Database: ChEA3 tissue library, lung
Content: genes co-expressed with the factor in samples of this tissue

Co-expressed genes (300):
TRPM3, POU5F2, CCT6B, ADCY2, RPP14, NANOG, SEC14L6, RFTN2, ZNF124, ABRAXAS1, RYR3, ZNF765, ZFPM2, ZNF793, RP11-586D19.1, CHST12, ZNF713, HINFP, ZNF844, ARHGAP28, RGMA, ZNF850, PRDM7, ZNF426, ZNF8,
HUNK, MYO15A, ZNF675, OPRM1, UNC13C, PCDHGA6, CFAP92, TFDP2, LARGE1, PDE6A, BMPR1A, PRND, OR7D2, HYKK, SMIM31, ALG9, ZNF445, ADAM3A, CYP4F8, AC008132.13, C12orf60, TYRO3, ASPA, NAALADL2, KIR3DX1,
SLC2A5, TRIM73, GK5, RAD51D, SPIRE2, C2orf92, ZNF225, RP11-169L17.3, SFXN2, CA5A, ACOT11, CYB5R5, TRPM1, FAM221A, ZNF506, LRRC57, AGO3, HAMP, SLC24A2, AL136097.1, REV3L, ZKSCAN3, MBD5, RASGRF2, SPATA6L,
SCAI, ZNF556, CSMD3, RP11-307A17.2, TBC1D32, RILPL1, ZNF621, MTAP, ZNF519, FRRS1L, FLG2, CHRNA7, CCDC122, TSSC2, PKNOX1, KCNB1, ZNF99, AL023806.1, ZNF670-ZNF695, DZANK1, TCAF2, MTRFR, EYS, CCDC30, CORIN,
ZNF154, LDHAL6CP, MPV17L, INTU, SHC4, PLEKHD1, ZNF562, KLHL33, CLN5, RP11-9J18.1, TCF23, STOML1, SLC7A14, ZNF280D, EFCAB3, WTIP, MINAR2, CDKL5, GABPB2, TTC7B, NDST3, RP5-1000K24.2, ZNF891, ZNF766, RPS6KA5,
CROCCP3, LRRTM4, FAM47E, ORAI2, HELB, KIF6, LRRC2, TBCK, SLC35E3, ZSCAN30, ACSM2B, SBF2, XKR4, ZBTB8B, ZBTB8A, ZNF674, AC008072.1, ZC3H11D, ACBD7, RP11-192H23.4, CRYBB2P1, SACK1F, ZNF471, VWA5B1, HECW1,
CCDC90B, INO80C, ABHD12B, MYLK3, PLEKHA5, PCDHA4, GALR1, RSPH3, SEPTIN14, ZNF585B, TCTN1, BBIP1, ZNF37BP, FBXL20, C4BPB, CYP3A5, CACNB4, DOCK7, C4orf36, PGM5P2, GLIPR1L2, CCDC169, ZNF665, RDH16, TAF8,
GADL1, OPHN1, NXNL2, ART4, ADAMTSL3, CNKSR3, SIGLEC8, ZNF383, ASB3, PEAK1, TMEM212, KIAA1328, SNTG1, MGAT4C, SCD5, AP002962.1, GHR, CFAP69, C15orf40, KCNG4, SSTR2, NEGR1, ZNF273, PPIP5K2, RP11-47I22.4,
RP11-536C10.3, FAM228B, PEX26, HTN1, SPTLC3, CTD-2554C21.2, ZNF788P, EPPIN, DNM1P46, MAN1C1, FOXD4L5, NOS1, MED9, IRGQ, CYP46A1, POTEC, SULT1B1, FTO, UNC80, C3orf70, GYG2P1, POTEI, RP11-74M13.4, PCSK7, ACSM2A,
CCDC125, ABCC9, APOL4, HTN3, RHEX, TECRL, XKR9, MAB21L3, STK3, KPNA5, TOR1AIP2, LINC02898, TBC1D8B, GSG1, RP11-308D16.2, DELEC1, SCAND2P, HERC2P8, ERVW-1, SCN2A, RP11-153M7.3, HERC2P5, OR4A14P, UTS2B, TMEM182,
FBXO15, POFUT3, ANKLE1, DYNAP, FSIP2, NFX1, NOPCHAP1, MROH7, KATNAL2, ZNF587, SPINK9, ZNF431, AC008565.1, RP11-153I24.5, SLCO1A2, ALG11, RP11-10O17.1, PACRGL, CYSLTR1, SLC22A25, CCDC27, SLC35A3, KCNMB1, USH2A, KSR2,
MCF2L2, MIPOL1, FRK, ZNF667, B4GALNT2, DNAJC18, NIBAN3, CATSPERG, DUX4L26, LRTM3, GSTM2, COL9A1, KLF8, PATE4, TTC34, STK33, HTRA4, RP1-76C18.1, FOXL2NB, PDE12, ARL10, L2HGDH, SERPINA10, IGFL4, RP5-1063M23.3
